CAVIN1 (Homo sapiens): relations recorded in MSigDB transcription factor motif sets

CAVIN1 has its expression controlled by HIF1A; ITGAL; JUN; MAZ; MTF1; NKX2-1; PAX4; SP1; SREBF1; TEAD1.